# P granule organization

Organism: Rattus norvegicus
Source: Gene Ontology annotations
Aspect: biological process
Evidence codes: IBA biological aspect of ancestor; ISO sequence orthology; ISS sequence or structural similarity

A process that is carried out at the cellular level which results in the assembly, arrangement of constituent parts, or disassembly of polar granules, cytoplasmic, non-membranous RNA/protein complex aggregates in the primordial germ cells of many higher eukaryotes.

Genes annotated directly (4):
- Pld6 (phospholipase D family, member 6): involved in, ISO
- Tdrd5 (tudor domain containing 5): involved in, ISS; ISO
- Tdrd6 (tudor domain containing 6): involved in, IBA
- Tdrd7 (tudor domain containing 7): involved in, IBA

Identifier: GO:0030719
Synonyms: polar granule organisation; polar granule organization and biogenesis
Parent terms: is a organelle organization; part of germ plasm assembly
